Organism: Homo sapiens
Source: miEAA, NPInter mature

microRNAs (49):
- hsa-miR-3140-3p
- hsa-miR-935
- hsa-miR-3166
- hsa-miR-1324
- hsa-miR-203a-3p
- hsa-miR-550a-5p
- hsa-miR-573
- hsa-miR-495-3p
- hsa-miR-454-3p
- hsa-miR-133a-3p
- hsa-miR-455-3p
- hsa-miR-517b-3p
- hsa-miR-33a-3p
- hsa-miR-452-3p
- hsa-miR-548p
- hsa-miR-587
- hsa-miR-616-3p
- hsa-miR-190b-5p
- hsa-miR-129-2-3p
- hsa-miR-136-3p
- hsa-miR-524-3p
- hsa-miR-620
- hsa-miR-3180-3p
- hsa-miR-30c-1-3p
- hsa-miR-574-3p
- hsa-miR-4307
- hsa-miR-374a-3p
- hsa-miR-133b
- hsa-miR-520g-3p
- hsa-miR-628-3p
- hsa-miR-448
- hsa-miR-374b-3p
- hsa-miR-1262
- hsa-miR-586
- hsa-miR-656-3p
- hsa-miR-329-3p
- hsa-miR-520h
- hsa-miR-362-3p
- hsa-miR-1272
- hsa-miR-302f
- hsa-miR-520d-3p
- hsa-miR-579-3p
- hsa-miR-551b-3p
- hsa-miR-190a-5p
- hsa-miR-595
- hsa-miR-301a-3p
- hsa-miR-32-3p
- hsa-miR-888-3p
- hsa-miR-644a

microRNA set: AK5
